Organism: Macaca mulatta
Source: Gene Ontology annotations
Aspect: cellular component
Evidence codes: IBA biological aspect of ancestor

Genes annotated directly: part of, IBA (7):
- HBG2 (hemoglobin, gamma G)
- HBQ1 (hemoglobin subunit theta 1)
- HBA1 (hemoglobin subunit alpha 1)
- HBM (hemoglobin subunit mu)
- HBE1 (hemoglobin subunit epsilon 1)
- HBB (hemoglobin subunit beta)
- HBA (hemoglobin, alpha 2)

GO term: haptoglobin-hemoglobin complex
A protein complex formed by the stable binding of a haptoglobin to hemoglobin.
Identifier: GO:0031838
Parent terms: is a protein-containing complex
